Structure: head ganglion
Species: Caenorhabditis elegans
Database: WormBase anatomy annotations
Description: ganglion in the head.
Identifier: WBbt:0005135
Parent terms: is a ganglion; part of head
Child terms with annotated genes: lateral ganglion (6126); dorsal ganglion (1698); ventral ganglion (3203); anterior ganglion (4707)
Further genes annotated only to more specific terms: 9121

Genes expressed here (44):
- sel-2 (Putative neurobeachin homolog): WBPaper00005281
- cysl-1 (Cysteine synthase 1): WBPaper00040881
- pgal-1 (putative peptidyl-alpha-hydroxyglycine alpha-amidating lyase pgal-1): WBPaper00053772
- clh-2 (Chloride channel protein): WBPaper00004423
- pamn-1 (putative peptidylglycine alpha-hydroxylating monooxygenase): WBPaper00053772
- rimb-1 (Variant SH3 domain protein): WBPaper00057348
- shk-1 (Potassium voltage-gated channel protein shk-1): WBPaper00028359
- acy-2 (adenylate cyclase): partial, WBPaper00003207
- dgk-3 (putative diacylglycerol kinase 3): partial, WBPaper00002318
- mbl-1 (Muscleblind-like protein): WBPaper00066410
- crh-1 (CREB homolog crh-1): partial, WBPaper00050225
- adt-1 (A disintegrin and metalloproteinase with thrombospondin motifs adt-1;Peptidase M12B domain-containing protein): WBPaper00005189
- paqr-2 (Adiponectin receptor protein): WBPaper00039827
- gly-12 (Alpha-1,3-mannosyl-glycoprotein 2-beta-N-acetylglucosaminyltransferase): WBPaper00003352
- ric-19 (Resistance to inhibitors of cholinesterase protein 19): WBPaper00004371; WBPaper00006025
- sta-1 (Signal transducer and activator of transcription 1): WBPaper00028315 | partial, WBPaper00028315
- clh-1 (CBS domain-containing protein): partial, WBPaper00004423; WBPaper00048997
- daf-1 (Cell surface receptor daf-1): WBPaper00004282
- hid-1 (Protein HID1): WBPaper00005281
- golg-2 (Golgin subfamily A conserved domain-containing protein): WBPaper00044287
- daf-5 (Ski protein homolog): WBPaper00006391
- pmk-2 (Mitogen-activated protein kinase pmk-2;mitogen-activated protein kinase): WBPaper00046439
- unc-49 (Gamma-aminobutyric acid receptor subunit beta;Neur_chan_memb domain-containing protein;Neurotransmitter-gated ion-channel ligand-binding domain-containing protein;Neurotransmitter-gated ion-channel transmembrane domain-containing protein;uncharacterized protein): uncertain, WBPaper00003576
- cdc-25.4 (M-phase inducer phosphatase): WBPaper00050301
- sng-1 (Synaptogyrin homolog 1): WBPaper00004838
- mab-9 (T-box protein 12): partial, WBPaper00003958
- cah-1 (Alpha-carbonic anhydrase domain-containing protein;Putative carbonic anhydrase-like protein 1): WBPaper00038260
- unc-69 (Short coiled-coil protein;Short coiled-coil protein homolog): WBPaper00027646 | partial, WBPaper00027646
- gly-13 (Putative alpha-1,3-mannosyl-glycoprotein 2-beta-N-acetylglucosaminyltransferase): WBPaper00003352
- clk-2 (Telomere length regulation protein clk-2): WBPaper00004941
- arrd-6 (Arrestin C-terminal-like domain-containing protein): partial, WBPaper00005281
- ZK643.5 (uncharacterized protein): partial, WBPaper00002318
- nnt-1 (NAD(P) transhydrogenase, mitochondrial): partial, WBPaper00005552
- unc-53 (Adapter protein unc-53;Calponin-homology (CH) domain-containing protein): WBPaper00005353
- daf-4 (Cell surface receptor daf-4;Serine/threonine-protein kinase receptor;receptor protein serine/threonine kinase): WBPaper00004282
- egl-44 (TEA domain-containing protein;Transcription enhancer factor-like protein egl-44): WBPaper00004624
- fozi-1 (Formin-homology and zinc finger domains protein 1): WBPaper00002318
- rig-6 (Contactin rig-6): WBPaper00041705
- snrp-200 (U5 small nuclear ribonucleoprotein 200 kDa helicase): WBPaper00005281
- pghm-1 (putative peptidylglycine alpha-hydroxylating monooxygenase 1): WBPaper00053772
- plr-1 (putative E3 ubiquitin-protein ligase plr-1): partial, WBPaper00046126
- acy-1 (adenylate cyclase): WBPaper00003207
- unc-7 (Innexin;Innexin unc-7): WBPaper00047129
- sam-10 (Single-stranded DNA-binding protein homolog sam-10): WBPaper00037849

Genes expressed here: WBPaper00041419 (34):
- aha-1 (Aryl hydrocarbon receptor nuclear translocator homolog)
- alr-1 (Homeobox ARX homolog alr-1)
- attf-4 (AT hook-containing protein attf-4)
- cec-1 (Chromo domain-containing protein cec-1)
- ceh-24 (Homeobox protein ceh-24)
- ceh-57 (Homeobox domain-containing protein)
- ceh-82 (Homeobox domain-containing protein)
- ceh-9 (Homeobox protein ceh-9)
- ces-1 (C2H2-type domain-containing protein)
- daf-12 (Nuclear hormone receptor HR3;Nuclear hormone receptor family member daf-12)
- dpl-1 (Transcription factor dpl-1)
- eor-1 (C2H2-type domain-containing protein;Zinc finger protein)
- F16B12.6 (DUF7747 domain-containing protein)
- fkh-10 (Fork-head domain-containing protein)
- fos-1 (Transcription factor fos-1)
- ham-1 (Stork-head box protein ham-1)
- hrpc-1 (RRM domain-containing protein)
- isw-1 (Chromatin-remodeling complex ATPase chain isw-1)
- klp-4 (Kinesin motor domain-containing protein)
- let-418 (Protein let-418)
- lin-13 (Zinc finger protein lin-13)
- lin-15B (Protein lin-15B)
- lir-2 (C2H2-type domain-containing protein)
- M04F3.5 (IMD domain-containing protein)
- mdf-1 (uncharacterized protein)
- mef-2 (MEF2 transcription factor homolog)
- mep-1 (MOG interacting and ectopic P-granules protein 1)
- nhr-11 (NR LBD domain-containing protein;Nuclear hormone receptor family member nhr-11)
- nhr-12 (Nuclear hormone receptor family member nhr-12;Nuclear receptor)
- nhr-237 (NR LBD domain-containing protein)
- nhr-6 (Nuclear hormone receptor family member nhr-6)
- skn-1 (BZIP domain-containing protein;Protein skinhead-1)
- unc-42 (Homeobox protein unc-42)
- ztf-7 (Zinc finger protein ztf-7)

Genes expressed here: WBPaper00028914 (4):
- F59G1.4 (LisH domain-containing protein;VQ domain-containing protein)
- ptp-2 (Tyrosine-protein phosphatase non-receptor type ptp-2)
- vps-35 (Vacuolar protein sorting-associated protein 35)
- vrk-1 (Serine/threonine-protein kinase VRK1)
